septin ring
Gallus gallus, Gene Ontology annotations

A tight ring-shaped structure that forms in the division plane at the site of cytokinesis; composed of members of the conserved family of filament-forming proteins called septins as well as septin-associated proteins. This type of septin structure is observed at the bud neck of budding fungal cells, at the site of cell division in animal cells, at the junction between the mother cell and a pseudohyphal projection, and also within hyphae of filamentous fungi at sites where a septum will form.

Identifier: GO:0005940
Parent terms: is a septin cytoskeleton; part of cytoskeleton; part of cell cortex
Aspect: cellular component
Evidence codes: IBA biological aspect of ancestor; IEA electronic annotation

Genes annotated directly (1):
- SEPTIN6 (septin 6): is active in, IBA | located in, IEA

Genes annotated directly: is active in, IBA (8):
SEPTIN12, SEPTIN14, SEPTIN2, SEPTIN2L, SEPTIN3, SEPTIN4, SEPTIN7, SEPTIN9
